Organism: Caenorhabditis elegans
Source: Alliance of Genome Resources curated wild-type expression

Genes expressed here (18):
- mab-23 (DM domain-containing protein mab-23): (Nematoda Life Stage, in situ reporter) PMID:12231628
- lin-29 (C2H2-type domain-containing protein;Zinc finger transcription factor lin-29): (Nematoda Life Stage, immunohistochemistry) PMID:8756296
- lin-48 (Transcription factor ovo-like homolog lin-48): (Nematoda Life Stage, in situ reporter) PMID:11532910
- cdh-3 (Cadherin-3): (Nematoda Life Stage, in situ reporter) PMID:9012534; (Nematoda Life Stage, in situ reporter) PMID:10511553
- sem-4 (Spalt-like protein sem-4): (Nematoda Life Stage, in situ reporter) PMID:18308937
- egl-20 (Protein Wnt): (Nematoda Life Stage, RNA in situ) PMID:21653614; (Nematoda Life Stage, in situ reporter) PMID:10619031; 2 more
- egl-5 (Homeobox protein egl-5): (Nematoda Life Stage, immunohistochemistry) PMID:10049576; (Nematoda Life Stage, in situ reporter) PMID:8101474
- peb-1 (FLYWCH-type zinc finger-containing protein peb-1): (Nematoda Life Stage, immunohistochemistry) PMID:15581870
- hst-3.1 (Sulfotransferase domain-containing protein): (Nematoda Life Stage, in situ reporter) PMID:23451335
- daf-6 (SSD domain-containing protein): (Nematoda Life Stage, in situ reporter) PMID:15935778
- mpk-1 (Mitogen-activated protein kinase mpk-1): (Nematoda Life Stage, in situ reporter) PMID:19232338
- bus-1 (Acyltransferase): (Nematoda Life Stage, in situ reporter) PMID:19035336
- sox-2 (HMG box domain-containing protein;Transcription factor sox-2): (Nematoda Life Stage, RNA in situ) PMID:26153233
- lin-3 (EGF-like domain-containing protein;Protein lin-3): (Nematoda Life Stage, in situ reporter) PMID:14660442
- pnc-1 (nicotinamidase): (Nematoda Life Stage, in situ reporter) PMID:24753121
- pezo-1 (Piezo-type mechanosensitive ion channel component 1): (Nematoda Life Stage, in situ reporter) PMID:35100363
- dpy-23 (AP-2 complex subunit mu): (Nematoda Life Stage, in situ reporter) PMID:18160346
- ceh-6 (Homeobox protein ceh-6): (Nematoda Life Stage, immunohistochemistry) PMID:11171402

Structure: U cell
Rectal cell, postembryonic blast cell in male
Identifier: WBbt:0004942
Parent terms: is a blast cell; is a rectal epithelial cell; part of rectal epithelium
